Organism: Mus musculus
Source: Gene Ontology annotations
Aspect: molecular function
Evidence codes: IEA electronic annotation; ISO sequence orthology; ISS sequence or structural similarity

Genes annotated directly (1):
- Foxl2 (forkhead box L2): enables, ISS; IEA; ISO

Further genes annotated to more specific terms (38):
Apaf1, Atp2a3, Bcl10, Bcl2a1d, Bcl2l1, Birc2, Birc3, Birc5, Birc7, Casp8, Casp8ap2, Cd27, Ctsh, Gas6, Naip1, Naip2, Naip5, Naip6, Naip7, Ngf, Nkx3-1, Nol3, Prdx3, Prdx5, Rack1,
Serpinb9, Serpinb9b, Serpinb9c, Serpinb9d, Serpinb9e, Serpinb9f, Serpinb9g, Serpinb9h, Tnfaip8, Tnfrsf10b, Tnfsf14, Vil1, Xiap

GO term: cysteine-type endopeptidase regulator activity involved in apoptotic process
Binds to and modulates the activity of a cysteine-type endopeptidase involved in the apoptotic process.
Identifier: GO:0043028
Parent terms: is a enzyme regulator activity
Child terms with annotated genes: cysteine-type endopeptidase activator activity involved in apoptotic process (10); cysteine-type endopeptidase inhibitor activity involved in apoptotic process (28)
